# eupafolin

Organism: Homo sapiens
Source: Harmonizome dataset CTD Gene-Chemical Interactions
Set type: chemical
Association: gene-chemical associations by manual literature curation
Measurement: association by literature curation

Genes (8):
- FOS (Fos proto-oncogene, AP-1 transcription factor subunit)
- JUN (Jun proto-oncogene, AP-1 transcription factor subunit)
- MAPK1 (mitogen-activated protein kinase 1)
- MAPK3 (mitogen-activated protein kinase 3)
- MAPK8 (mitogen-activated protein kinase 8)
- MAPK9 (mitogen-activated protein kinase 9)
- NCF1 (neutrophil cytosolic factor 1)
- PTGS2 (prostaglandin-endoperoxide synthase 2)

Link: http://ctdbase.org/detail.go?type=chem&acc=C503624
